Transcription factor: FOXE3 (forkhead box E3)
Species: Homo sapiens
Database: ChEA3 tissue library, ovary
Content: genes co-expressed with the factor in samples of this tissue

Co-expressed genes (300):
RPL12P3, RP11-459D20.1, RP11-505K9.3, ACTR3BP3, MTND5P13, TBC1D3P4, VN1R38P, DEFA5, RNF2P1, RP11-228G3.1, MRPL50P1, RP11-507K13.4, RBPJP6, ATP5F1AP8, RP11-701I24.1, ASCL4, MTND5P9, RP11-313H3.1, CYP2A7P1, NAT16, LOC102723475, AHSP, AC073869.2, HNRNPA1P45, FAM231A,
OR56B3P, POLR3DP1, TRBV7-6, MTCO3P43, OR2G2, AC074367.1, SLC25A18P1, HMGN2P17, RPL32P33, RP11-274B18.3, RP11-344E13.1, RP11-81A1.8, RP11-25H11.1, FAM231C, OR6U2P, LMO7DN, PDCD5P1, MAGEA7P, LAIR2, RAP1GAP, GAS2L2, NDUFA5P12, LINC02210, RP11-289A15.1, RP11-368N21.1,
STRIP1, P2RY4, ACTR1A, TRAPPC2P2, RP11-180P8.4, ATE1, AF238378.7, RPL7P39, RP11-345F18.1, HMGB1P37, FBXO39, PCDHGB7, SNX18P10, CTD-2649C14.1, THA1P, CCDC169-SOHLH2, RP11-533K11.1, SLC6A17, GIPC3, MTATP6P26, RNF113A, MED15, RP11-355K23B.1, DTHD1, NRN1L,
TEX35, RP11-438E8.2, UPF3AP1, STK25P1, EGFL8, CTSLP2, MTCYBP29, ZNF345, PTGER3, RP11-126O22.10, RP11-632C17__A.1, JADE3, LIPT2, AC013429.4, ATP6V0CP1, RP11-1137G4.4, PLEKHH2, RP11-75A9.3, RP11-529J17.3, RP1-319M7.2, SLC25A38P1, KRTAP13-2, AC006987.4, XPO7, AC007238.1,
MTND3P1, BRD9, ALAS2, HCN4, MARK2P15, RP11-60C6.5, TATDN3, AC090954.5, RP11-126O22.3, ABCG4, AGAP14P, HPS6, PITPNM3, ZFPM2, ZNF79, MCF2L2, RP11-231N9.1, XAGE3, TBC1D29P, KRT125P, DDX23, TXNRD2, AC006116.20, LINC02881, OR9G1,
RP11-181C21.4, RP11-281O15.5, BCAS3, PTH, PRKAR1AP1, SUPT16HP1, LYPD4, ADIG, RP11-144L1.8, ZFAND2B, USP29, TEX44, OR2A2, PIGX, PIGBOS1, ANTXRLP1, DENND10P1, RP11-259G18.3, CTD-2518G19.1, AC073264.10, PLGRKT, RNF112, RP11-193E15.4, SLC35G3, TENT4B,
OR5BK1P, CPSF4, SMPD4, MTND4P5, BANF2, CHRNA2, SPRYD7, GAPDHP69, SIDT2, RP11-108F13.2, XXBAC-BPG111L9.8, SMCR8, PHB1P12, TMEM132D, FAXC, OR8G1, KCND1, GS1-124K5.9, CNN2P7, RP11-16E18.1, PPP3R2, RTN3P1, DYDC1, STK32C, CDC42SE1,
MAPDA, SYP, RBMX2P3, SLC13A3, RP11-12N13.1, ABCD1, SIDT1, PRPF6, ACOT11, HEATR9, CRMP1, OR2B2, SLIT3, SNX18P24, ASIC2, SPATS2, CTD-2110K23.1, FOXR1, OR4S1, STX18, RPL9P28, RP13-150K15.1, FIP1L1, AC008280.1, TRGV5P,
CEBPE, RP11-618P17.4, PRRT1, MAP3K2, GPR45, LEMD1, NUAK1, HINT2P1, PIRT, CDH12P4, PDGFA, BX004987.1, TIGD7, TEX55, IGLVI-70, GOLGA8K, RGS18, HMGB1P13, OR7E15P, RP11-384B12.2, NEIL1, ARID3A, PSMD13, KCNE1, RPS7P6,
RP3-426I6.2, MIDEAS, NOVA2, GOLIM4, RP11-78H18.2, ST13P18, CTD-2021A8.2, TFDP3, DRP2, DCDC2C, TTLL8, CDH12P1, CDH12P3, RP11-974F13, PAAF1, RBBP4P5, DNAJB2, CALML5, RD3, RP11-274J2.1, CTB-95D12.1, LIMK2, SNX25, CTD-2547L16.3, LDB3,
RP11-119H12.1, BTBD8, IGKV2OR22-4, MFRP, NMNAT2, AL021546.6, FAM163A, RP11-486O13.5, TEX14BP, AFDN, RP11-69H7.2, COL22A1, SLITRK3, MACO1, ATG10, RP11-482L11.1, CACNB3, SIRT3, TIAM2, ALAS1, IGKV1-13, HTRA3, GDI2P2, ATP6V0C, HSPB1,
CTD-2545G14.7, TMF1, BDP1, CNOT4, E2F2, EIF3LP1, SRRT, GLT8D2, PDLIM4, TTBK1, SCN2B, KB-1572G7.4, MRPS18AP1, SULT6B1, HBG2, RP11-193I22.2, LL22NC03-80A10.6, ZNF616, FO538757.1, TNIP2, FKBP4P6, SLC8A2, RP11-528A10.2, TTC34, KIAA1586
